microRNA set: ATP metabolic process (GO:0046034)
Species: Rattus norvegicus
Database: miEAA, GO Annotations indirect mature

microRNAs (1):
- rno-miR-17-5p
